microRNA set: positive regulation of cell communication by electrical coupling (GO:0010650)
Species: Homo sapiens
Database: miEAA, GO Annotations indirect mature

microRNAs (8):
- hsa-miR-603
- hsa-miR-218-5p
- hsa-miR-8088
- hsa-miR-34a-5p
- hsa-miR-216b-3p
- hsa-miR-8485
- hsa-miR-503-5p
- hsa-miR-598-5p
